Organism: Mus musculus
Source: Gene Ontology annotations
Aspect: biological process
Evidence codes: IEA electronic annotation

Genes annotated directly (1):
- mt-Cytb (cytochrome b, mitochondrial): involved in, IEA

GO term: response to cobalamin
Any process that results in a change in state or activity of a cell or an organism (in terms of movement, secretion, enzyme production, gene expression, etc.) as a result of a cobalamin (vitamin B12) stimulus.
Identifier: GO:0033590
Synonyms: response to vitamin B12
Parent terms: is a response to vitamin; is a response to nitrogen compound; is a response to oxygen-containing compound
